# PMC4955732-NIHMS790110-supplement-2.pdf-17-CENPA CENPA

Organism: Homo sapiens
Source: Enrichr library Rummagene transcription factors
Set type: gene sets mined from supplementary tables of open-access papers
Resource: https://rummagene.com/

Genes (39):
- ASAP1 (ArfGAP with SH3 domain, ankyrin repeat and PH domain 1)
- ATP6V1D (ATPase H+ transporting V1 subunit D)
- BAZ2B (bromodomain adjacent to zinc finger domain 2B)
- BIK (BCL2 interacting killer)
- BIRC5 (baculoviral IAP repeat containing 5)
- CDK6 (cyclin dependent kinase 6)
- CDKN3 (cyclin dependent kinase inhibitor 3)
- CEP55 (centrosomal protein 55)
- CKS1B (CDC28 protein kinase regulatory subunit 1B)
- CXCR4 (C-X-C motif chemokine receptor 4)
- DCUN1D3 (defective in cullin neddylation 1 domain containing 3)
- F2R (coagulation factor II thrombin receptor)
- FBXO33 (F-box protein 33)
- FHL2 (four and a half LIM domains 2)
- FYN (FYN proto-oncogene, Src family tyrosine kinase)
- GPR19 (G protein-coupled receptor 19)
- HIF1A (hypoxia inducible factor 1 subunit alpha)
- HMMR (hyaluronan mediated motility receptor)
- IFNAR2 (interferon alpha and beta receptor subunit 2)
- IRF4 (interferon regulatory factor 4)
- KIF2C (kinesin family member 2C)
- LBH (LBH regulator of Wnt signaling pathway)
- MAPKAPK3 (MAPK activated protein kinase 3)
- MCM6 (minichromosome maintenance complex component 6)
- NCAPG (non-SMC condensin I complex subunit G)
- P2RX5 (purinergic receptor P2X 5)
- PTPN2 (protein tyrosine phosphatase non-receptor type 2)
- PTPN7 (protein tyrosine phosphatase non-receptor type 7)
- RAB27A (RAB27A, member RAS oncogene family)
- RAB37 (RAB37, member RAS oncogene family)
- SH3RF3 (SH3 domain containing ring finger 3)
- SRPK2 (SRSF protein kinase 2)
- TJP2 (tight junction protein 2)
- TM2D3 (TM2 domain containing 3)
- TSHR (thyroid stimulating hormone receptor)
- UBE2G1 (ubiquitin conjugating enzyme E2 G1)
- VOPP1 (VOPP1 WW domain binding protein)
- ZC2HC1A (zinc finger C2HC-type containing 1A)
- ZFPM1 (zinc finger protein, FOG family member 1)

Study: PMC4955732
